Organism: Macaca mulatta
Source: Gene Ontology annotations
Aspect: molecular function
Evidence codes: IBA biological aspect of ancestor; IEA electronic annotation

Genes annotated directly (1):
- MFSD2A (MFSD2 lysolipid transporter A, lysophospholipid): enables, IBA

Genes annotated directly: enables, IEA (4):
SLC43A3, SLC27A1, SLC27A2, SLC27A5

Further genes annotated to more specific terms (11):
- ABCD1 (ATP binding cassette subfamily D member 1)
- ABCD2 (ATP binding cassette subfamily D member 2)
- ABCD3 (ATP binding cassette subfamily D member 3)
- ABCD4 (ATP binding cassette subfamily D member 4)
- CD36 (CD36 molecule)
- FABP4
- FABP5
- SLC27A4 (solute carrier family 27 member 4)
- SLC27A6 (solute carrier family 27 member 6)
- SLC2A1 (solute carrier family 2 member 1)
- SLC5A8 (solute carrier family 5 member 8)

GO term: fatty acid transmembrane transporter activity
Enables the transfer of fatty acids from one side of a membrane to the other. Fatty acids are aliphatic monocarboxylic acids liberated from naturally occurring fats and oils by hydrolysis.
Identifier: GO:0015245
Synonyms: fatty acyl transporter activity
Parent terms: is a monocarboxylic acid transmembrane transporter activity; is a lipid transmembrane transporter activity
Child terms with annotated genes: long-chain fatty acid transmembrane transporter activity (14); short-chain fatty acid transmembrane transporter activity (2)
